microRNA set: aspartic-type peptidase activity (GO:0070001)
Species: Mus musculus
Database: miEAA, GO Annotations indirect mature

microRNAs (1):
mmu-miR-541-5p
